GO term: phosphatidylinositol phosphate phosphatase activity
Species: Arabidopsis thaliana
Database: Gene Ontology annotations
Description: Catalysis of the reaction: phosphatidylinositol phosphate(n) + H2O = phosphatidylinositol phosphate(n-1) + phosphate. This reaction is the removal of a phosphate group from a phosphatidylinositol phosphate.
Identifier: GO:0052866
Synonyms: phosphoinositide phosphatase activity
Parent terms: is a phosphatase activity
Child terms with annotated genes: phosphatidylinositol bisphosphate phosphatase activity (22); phosphatidylinositol trisphosphate phosphatase activity (16); phosphatidylinositol phosphate 5-phosphatase activity (20); phosphatidylinositol phosphate 4-phosphatase activity (4); phosphatidylinositol monophosphate phosphatase activity (6)
Aspect: molecular function
Evidence codes: IDA direct assay; IEA electronic annotation

Genes annotated directly (3):
- PEN3: enables, IDA PMID:21864294; IEA
- PTEN1 (Calcium/lipid-binding (CaLB) phosphatase): enables, IDA PMID:12368500; IEA
- PEN2: enables, IDA PMID:21864294; IEA

Further genes annotated to more specific terms (25):
FRA3, 5PTASE13, AT5G20840, RHD4, BST1, AT5G04980, SAC8, ATSAC1, AT3G63240, CVP2, MTM2, IP5PI, MTM1, AT3G43220, ATSAC1B, 5PTase12, IP5PII, AT1G71710, AT3G14205, AT2G01900, 5PTASE11, CVL1, AT2G37440, 5PTase14, AT1G17340
